Gene list: nitric-oxide synthase binding
Species: Homo sapiens
Database: Harmonizome dataset GO Molecular Function Annotations
Description: Interacting selectively and non-covalently with the enzyme nitric-oxide synthase. (Gene Ontology, GO_0050998)
Link: http://amigo.geneontology.org/amigo/term/GO:0050998
Set type: molecular function
Association: gene-molecular function associations from curated gene annotations
Measurement: association by literature curation

Genes (13):
- ATP2B4 (ATPase plasma membrane Ca2+ transporting 4)
- CTNNB1 (catenin beta 1)
- SNTA1 (syntrophin alpha 1)
- DNM1 (dynamin 1)
- CAV3 (caveolin 3)
- NOS1AP (nitric oxide synthase 1 adaptor protein)
- SCN5A (sodium voltage-gated channel alpha subunit 5)
- DMD (dystrophin)
- CD74 (CD74 molecule)
- ACTB (actin beta)
- SLC6A4 (solute carrier family 6 member 4)
- CAV1 (caveolin 1)
- CAMK2D (calcium/calmodulin dependent protein kinase II delta)
